viable (part 18 of 28)
Candida albicans SC5314, Candida Genome Database phenotype annotations

The ability to grow under standard growth conditions. For S. cerevisiae, this means that visible colonies are formed from single cells on complete glucose medium (YPD) plates at 30 deg C under normal atmospheric conditions.

Identifier: APO:0000113
Parent terms: is a essentiality
Child terms with annotated genes: viable (caspofungin) (8); viable (L-lysine) (1); viable (fluconazole) (1); viable (adenine) (1)
Aspect: observable

Genes whose perturbation gives this phenotype, continued:
- CAALFM_C304780CA: null, heterozygous diploid, large-scale survey PMID:17604452; null, haploid, large-scale survey, synthetic complete medium (SDC), 30 deg PMID:30377286
- CAALFM_C603330CA: null, heterozygous diploid, large-scale survey PMID:17604452; null, haploid, large-scale survey, synthetic complete medium (SDC), 30 deg PMID:30377286
- CAALFM_C601450CA: null, haploid, large-scale survey, synthetic complete medium (SDC), 30 deg PMID:30377286
- CAALFM_C303440CA: null, homozygous diploid, systematic mutation set PMID:20543849; null, heterozygous diploid, large-scale survey PMID:17604452; null, haploid, large-scale survey, synthetic complete medium (SDC), 30 deg PMID:30377286
- CAALFM_C209960WA: null, haploid, large-scale survey, synthetic complete medium (SDC), 30 deg PMID:30377286
- CLA4: null, heterozygous diploid, classical genetics PMID:9259554; null, homozygous diploid, classical genetics, wild-type growth rate PMID:9259554; null, haploid, large-scale survey, synthetic complete medium (SDC), 30 deg PMID:30377286; 4 more
- PPT1: null, haploid, large-scale survey, synthetic complete medium (SDC), 30 deg PMID:30377286; null, homozygous diploid, classical genetics PMID:18708562; null, heterozygous diploid, large-scale survey PMID:17604452
- CAALFM_C104940CA (uncharacterized protein): null, haploid, large-scale survey, synthetic complete medium (SDC), 30 deg PMID:30377286
- GYP8: null, haploid, large-scale survey, synthetic complete medium (SDC), 30 deg PMID:30377286; null, homozygous diploid, classical genetics PMID:25326521
- MSS2: null, heterozygous diploid, large-scale survey PMID:17604452; null, haploid, large-scale survey, synthetic complete medium (SDC), 30 deg PMID:30377286
- HEM13: null, heterozygous diploid, large-scale survey PMID:17604452
- CAALFM_C603310WA: null, haploid, large-scale survey, synthetic complete medium (SDC), 30 deg PMID:30377286; null, homozygous diploid, systematic mutation set PMID:20543849
- CAALFM_C102320CA: null, haploid, large-scale survey, synthetic complete medium (SDC), 30 deg PMID:30377286; null, heterozygous diploid, large-scale survey PMID:17604452
- GTR1: null, heterozygous diploid, large-scale survey PMID:17604452; null, haploid, large-scale survey, synthetic complete medium (SDC), 30 deg PMID:30377286; repressible, homozygous diploid, large-scale survey, under repressive conditions PMID:34764269; 2 more
- PSF2: null, heterozygous diploid, large-scale survey PMID:17604452
- CAALFM_C105970WA: null, haploid, large-scale survey, synthetic complete medium (SDC), 30 deg PMID:30377286
- IRF1: null, haploid, large-scale survey, synthetic complete medium (SDC), 30 deg PMID:30377286; null, homozygous diploid, systematic mutation set PMID:20543849
- CAALFM_C206800CA: null, haploid, large-scale survey, synthetic complete medium (SDC), 30 deg PMID:30377286
- CAALFM_C101620CA: null, haploid, large-scale survey, synthetic complete medium (SDC), 30 deg PMID:30377286; null, heterozygous diploid, large-scale survey PMID:17604452
- CAALFM_C108830CA: null, haploid, large-scale survey, synthetic complete medium (SDC), 30 deg PMID:30377286
- PEX8: null, homozygous diploid, systematic mutation set PMID:20543849; null, haploid, large-scale survey, synthetic complete medium (SDC), 30 deg PMID:30377286
- CAALFM_CR06930WA: null, haploid, large-scale survey, synthetic complete medium (SDC), 30 deg PMID:30377286
- CAALFM_CR03660CA (uncharacterized protein): null, heterozygous diploid, large-scale survey PMID:17604452; null, haploid, large-scale survey, synthetic complete medium (SDC), 30 deg PMID:30377286
- CAALFM_C703550CA: null, haploid, large-scale survey, synthetic complete medium (SDC), 30 deg PMID:30377286
- MED19: null, haploid, large-scale survey, synthetic complete medium (SDC), 30 deg PMID:30377286
- FTH1: null, haploid, large-scale survey, synthetic complete medium (SDC), 30 deg PMID:30377286; null, homozygous diploid, classical genetics PMID:33862618; null, heterozygous diploid, large-scale survey PMID:17604452; 1 more
- CSI2: null, heterozygous diploid, classical genetics, heterozygous transposon insertion PMID:12773383; null, heterozygous diploid, large-scale survey PMID:17604452; null, heterozygous diploid, classical genetics PMID:16607011
- CAALFM_C110420CA: null, haploid, large-scale survey, synthetic complete medium (SDC), 30 deg PMID:30377286
- NMD5: null, haploid, large-scale survey, synthetic complete medium (SDC), 30 deg PMID:30377286; null, homozygous diploid, systematic mutation set PMID:20543849; null, heterozygous diploid, large-scale survey PMID:17604452; 1 more
- LSC1: null, haploid, large-scale survey, synthetic complete medium (SDC), 30 deg PMID:30377286; null, heterozygous diploid, large-scale survey PMID:17604452
- CAALFM_CR05910WA: repressible, homozygous diploid, large-scale survey, under repressive conditions PMID:34764269; null, haploid, large-scale survey, synthetic complete medium (SDC), 30 deg PMID:30377286
- SSD1: null, heterozygous diploid, classical genetics PMID:18515753; null, heterozygous diploid, classical genetics, URA3-blaster technique PMID:18843050; null, homozygous diploid, classical genetics, URA3 restored during strain construction PMID:18515753; 3 more
- RTF1: null, haploid, large-scale survey, synthetic complete medium (SDC), 30 deg PMID:30377286
- IFU5: null, homozygous diploid, classical genetics PMID:31736226; null, haploid, large-scale survey, synthetic complete medium (SDC), 30 deg PMID:30377286
- GPI8 (GPI-anchor transamidase): null, heterozygous diploid, large-scale survey PMID:17604452
- CIP1: null, homozygous diploid, classical genetics PMID:16339733; null, haploid, large-scale survey, synthetic complete medium (SDC), 30 deg PMID:30377286; null, homozygous diploid, systematic mutation set PMID:20543849
- CAALFM_C302140CA: null, haploid, large-scale survey, synthetic complete medium (SDC), 30 deg PMID:30377286
- CAALFM_CR06580WA: null, haploid, large-scale survey, synthetic complete medium (SDC), 30 deg PMID:30377286
- SIT1: null, heterozygous diploid, large-scale survey PMID:17604452; null, homozygous diploid, classical genetics PMID:12183576; null, haploid, large-scale survey, synthetic complete medium (SDC), 30 deg PMID:30377286; 1 more
- PPR1: null, homozygous diploid, systematic mutation set PMID:15964282; null, heterozygous diploid, large-scale survey PMID:17604452; null, homozygous diploid, systematic mutation set PMID:19463063; 2 more
- CAALFM_CR09440CA: null, haploid, large-scale survey, synthetic complete medium (SDC), 30 deg PMID:30377286
- PUT1: null, homozygous diploid, classical genetics PMID:37917600; null, haploid, large-scale survey, synthetic complete medium (SDC), 30 deg PMID:30377286
- CAALFM_C504120CA: null, haploid, large-scale survey, synthetic complete medium (SDC), 30 deg PMID:30377286; null, homozygous diploid, systematic mutation set PMID:20543849; null, heterozygous diploid, large-scale survey PMID:17604452
- SWI4: null, heterozygous diploid, large-scale survey PMID:17604452; null, homozygous diploid, classical genetics PMID:21257795; null, homozygous diploid, systematic mutation set PMID:20543849
- CAK1: null, homozygous diploid, classical genetics PMID:38949302; null, heterozygous diploid, large-scale survey PMID:17604452
- CAALFM_C403950CA: null, haploid, large-scale survey, synthetic complete medium (SDC), 30 deg PMID:30377286
- CAALFM_C300130CA: null, heterozygous diploid, large-scale survey PMID:17604452; null, haploid, large-scale survey, synthetic complete medium (SDC), 30 deg PMID:30377286
- ILS1: null, heterozygous diploid, large-scale survey PMID:17604452
- CAALFM_C404280CA: null, haploid, large-scale survey, synthetic complete medium (SDC), 30 deg PMID:30377286
- FAR1 (cyclin-dependent protein serine/threonine kinase inhibiting protein): null, haploid, large-scale survey, synthetic complete medium (SDC), 30 deg PMID:30377286; null, homozygous diploid, systematic mutation set PMID:20543849; null, heterozygous diploid, classical genetics PMID:15814839; 2 more
- GCN2 (serine/threonine-protein kinase): null, homozygous diploid, classical genetics PMID:16215176; null, haploid, large-scale survey, synthetic complete medium (SDC), 30 deg PMID:30377286; null, heterozygous diploid, classical genetics PMID:16215176; 2 more
- CAALFM_C112470WA: null, haploid, large-scale survey, synthetic complete medium (SDC), 30 deg PMID:30377286
- CAALFM_C403830WA (tRNA (guanosine(18)-2'-O)-methyltransferase): null, haploid, large-scale survey, synthetic complete medium (SDC), 30 deg PMID:30377286; null, heterozygous diploid, large-scale survey PMID:17604452
- CAALFM_C106630WA: repressible, homozygous diploid, large-scale survey, under repressive conditions PMID:34764269
- MNT3 (Mnt3p): null, haploid, large-scale survey, synthetic complete medium (SDC), 30 deg PMID:30377286; null, homozygous diploid, classical genetics PMID:20164191
- CAALFM_C400740WA: null, heterozygous diploid, large-scale survey PMID:17604452; null, haploid, large-scale survey, synthetic complete medium (SDC), 30 deg PMID:30377286
- SYF2: repressible, heterozygous diploid, large-scale survey PMID:38980041; null, haploid, large-scale survey, synthetic complete medium (SDC), 30 deg PMID:30377286
- CST5: null, haploid, large-scale survey, synthetic complete medium (SDC), 30 deg PMID:30377286; null, homozygous diploid, classical genetics PMID:21221248; null, homozygous diploid, classical genetics PMID:21249169
- PYC2: null, haploid, large-scale survey, synthetic complete medium (SDC), 30 deg PMID:30377286; null, heterozygous diploid, large-scale survey PMID:17604452
- RPT2: null, heterozygous diploid, large-scale survey PMID:17604452
- GAL4: null, homozygous diploid, systematic mutation set PMID:15964282; null, homozygous diploid, classical genetics PMID:17540568; null, haploid, large-scale survey, synthetic complete medium (SDC), 30 deg PMID:30377286; 1 more
- MNL1: null, homozygous diploid, classical genetics, no apparent phenotype PMID:15470239; null, haploid, large-scale survey, synthetic complete medium (SDC), 30 deg PMID:30377286; overexpression, heterozygous diploid, classical genetics, no apparent stress-related phenotype PMID:15470239
- CDC42: overexpression, heterozygous diploid, classical genetics, no apparent phenotype PMID:12455975; overexpression, heterozygous diploid, classical genetics PMID:15755921; null, heterozygous diploid, large-scale survey PMID:17604452
- CAALFM_C406960WA: null, haploid, large-scale survey, synthetic complete medium (SDC), 30 deg PMID:30377286; repressible, homozygous diploid, large-scale survey, under repressive conditions PMID:34764269
- KEX2: null, heterozygous diploid, large-scale survey PMID:17604452; null, heterozygous diploid, classical genetics PMID:9360967; null, heterozygous diploid, classical genetics PMID:12419804; 5 more
- CBF1: null, homozygous diploid, classical genetics PMID:14659878
- CAALFM_CR00340CA: null, haploid, large-scale survey, synthetic complete medium (SDC), 30 deg PMID:30377286
- ATO6: null, heterozygous diploid, large-scale survey PMID:17604452; null, haploid, large-scale survey, synthetic complete medium (SDC), 30 deg PMID:30377286
- MMD1 (isoleucine biosynthesis protein): null, haploid, large-scale survey, synthetic complete medium (SDC), 30 deg PMID:30377286
- SPC34: repressible, homozygous diploid, large-scale survey, under repressive conditions PMID:34764269
- CAALFM_C503810CA: repressible, homozygous diploid, large-scale survey, under repressive conditions PMID:34764269; null, haploid, large-scale survey, synthetic complete medium (SDC), 30 deg PMID:30377286
- GIN4: null, heterozygous diploid, classical genetics PMID:17765684; null, homozygous diploid, classical genetics PMID:20140194; null, homozygous diploid, classical genetics PMID:14769857; 6 more
- SSY5: null, haploid, large-scale survey, synthetic complete medium (SDC), 30 deg PMID:30377286; null, heterozygous diploid, large-scale survey PMID:17604452
- CAALFM_C209610WA (NAD+ transporter): null, haploid, large-scale survey, synthetic complete medium (SDC), 30 deg PMID:30377286
- MED4 (Med4p): null, heterozygous diploid, large-scale survey PMID:17604452
- HDA1: repressible, homozygous diploid, large-scale survey, under repressive conditions PMID:34764269; null, haploid, large-scale survey, synthetic complete medium (SDC), 30 deg PMID:30377286; null, heterozygous diploid, large-scale survey PMID:17604452; 6 more
- CAALFM_C401960CA: null, haploid, large-scale survey, synthetic complete medium (SDC), 30 deg PMID:30377286
- MRS2 (Mrs2p): null, heterozygous diploid, large-scale survey PMID:17604452
- CAALFM_C500150CA: null, heterozygous diploid, large-scale survey PMID:17604452
- CCZ1: null, haploid, large-scale survey, synthetic complete medium (SDC), 30 deg PMID:30377286; null, homozygous diploid, classical genetics PMID:26471407
- CAALFM_C600640CA: null, heterozygous diploid, large-scale survey PMID:17604452
- DUN1: null, haploid, large-scale survey, synthetic complete medium (SDC), 30 deg PMID:30377286; null, homozygous diploid, systematic mutation set PMID:20543849; null, heterozygous diploid, large-scale survey PMID:17604452; 1 more
- CAALFM_C701230CA: null, haploid, large-scale survey, synthetic complete medium (SDC), 30 deg PMID:30377286; null, heterozygous diploid, large-scale survey PMID:17604452
- MHP1 (Mhp1p): null, haploid, large-scale survey, synthetic complete medium (SDC), 30 deg PMID:30377286
- OFR1: null, haploid, large-scale survey, synthetic complete medium (SDC), 30 deg PMID:30377286; null, homozygous diploid, classical genetics PMID:27118591
- ADH1: null, haploid, large-scale survey, synthetic complete medium (SDC), 30 deg PMID:30377286; null, homozygous diploid, classical genetics PMID:16790752
- KSP1: repressible, homozygous diploid, large-scale survey, under repressive conditions PMID:34764269; null, heterozygous diploid, large-scale survey PMID:17604452; null, haploid, large-scale survey, synthetic complete medium (SDC), 30 deg PMID:30377286
- CAALFM_C604070CA: null, haploid, large-scale survey, synthetic complete medium (SDC), 30 deg PMID:30377286
- CAALFM_C203260WA: null, haploid, large-scale survey, synthetic complete medium (SDC), 30 deg PMID:30377286
- CAALFM_C208450WA: null, haploid, large-scale survey, synthetic complete medium (SDC), 30 deg PMID:30377286
- ALS4: repressible, homozygous diploid, large-scale survey, under repressive conditions PMID:34764269; null, heterozygous diploid, classical genetics PMID:15870470; null, homozygous diploid, classical genetics PMID:15870470
- CTA7: null, haploid, large-scale survey, synthetic complete medium (SDC), 30 deg PMID:30377286
- IST2 (Ist2p): null, heterozygous diploid, large-scale survey PMID:17604452; repressible, heterozygous diploid, large-scale survey, one allele is deleted and the other is placed under repressible Tet promoter PMID:14507372; null, haploid, large-scale survey, synthetic complete medium (SDC), 30 deg PMID:30377286
- CAALFM_CR03230WA: null, haploid, large-scale survey, synthetic complete medium (SDC), 30 deg PMID:30377286
- ARO10: null, haploid, large-scale survey, synthetic complete medium (SDC), 30 deg PMID:30377286; null, heterozygous diploid, large-scale survey PMID:17604452
- PPR7: repressible, homozygous diploid, large-scale survey, under repressive conditions PMID:34764269; null, homozygous diploid, classical genetics PMID:39073444
- CAALFM_C205350CA: null, haploid, large-scale survey, synthetic complete medium (SDC), 30 deg PMID:30377286
- CAALFM_C703500WA: null, haploid, large-scale survey, synthetic complete medium (SDC), 30 deg PMID:30377286
- CAALFM_C205800CA: null, haploid, large-scale survey, synthetic complete medium (SDC), 30 deg PMID:30377286; null, heterozygous diploid, large-scale survey PMID:17604452
- CAALFM_C405850CA: null, haploid, large-scale survey, synthetic complete medium (SDC), 30 deg PMID:30377286
- COX13 (cytochrome c oxidase subunit VIa): null, haploid, large-scale survey, synthetic complete medium (SDC), 30 deg PMID:30377286
- CAALFM_C502350CA: null, homozygous diploid, systematic mutation set PMID:14663094; null, haploid, large-scale survey, synthetic complete medium (SDC), 30 deg PMID:30377286; null, heterozygous diploid, large-scale survey PMID:17604452
- CAALFM_C209000CA: null, haploid, large-scale survey, synthetic complete medium (SDC), 30 deg PMID:30377286
- ALG11 (alpha-1,2-mannosyltransferase): null, heterozygous diploid, large-scale survey PMID:17604452
- RBK1: null, homozygous diploid, systematic mutation set PMID:14663094; null, haploid, large-scale survey, synthetic complete medium (SDC), 30 deg PMID:30377286; null, heterozygous diploid, large-scale survey PMID:17604452
- ENP1: repressible, heterozygous diploid, large-scale survey, one allele is deleted and the other is placed under repressible Tet promoter PMID:14507372; null, heterozygous diploid, large-scale survey PMID:17604452
- CAALFM_C301610WA: null, heterozygous diploid, large-scale survey PMID:17604452; null, haploid, large-scale survey, synthetic complete medium (SDC), 30 deg PMID:30377286
- CAALFM_C307130WA: null, haploid, large-scale survey, synthetic complete medium (SDC), 30 deg PMID:30377286; null, heterozygous diploid, large-scale survey PMID:17604452
- CKB2: null, heterozygous diploid, large-scale survey PMID:17604452; null, homozygous diploid, classical genetics PMID:15813744
- NIC96: null, heterozygous diploid, large-scale survey PMID:17604452
- DPP1: null, haploid, large-scale survey, synthetic complete medium (SDC), 30 deg PMID:30377286; null, homozygous diploid, classical genetics PMID:40919816
- CAALFM_CR08610WA (mitochondrial pyruvate carrier): null, haploid, large-scale survey, synthetic complete medium (SDC), 30 deg PMID:30377286
- MAK21: null, heterozygous diploid, large-scale survey PMID:17604452
- RPA12: null, heterozygous diploid, large-scale survey PMID:17604452
- CAALFM_C400800WA: null, heterozygous diploid, large-scale survey PMID:17604452
- CAALFM_C401510WA: null, heterozygous diploid, large-scale survey PMID:17604452; null, haploid, large-scale survey, synthetic complete medium (SDC), 30 deg PMID:30377286
- IPT1: null, heterozygous diploid, classical genetics PMID:16246085; null, homozygous diploid, classical genetics PMID:16246085; null, homozygous diploid, classical genetics PMID:16048959; 1 more
- ADR1: null, heterozygous diploid, classical genetics, heterozygous transposon insertion PMID:12773383; repressible, homozygous diploid, large-scale survey, under repressive conditions PMID:34764269; null, haploid, large-scale survey, synthetic complete medium (SDC), 30 deg PMID:30377286; 3 more
- CAALFM_C403690CA: null, haploid, large-scale survey, synthetic complete medium (SDC), 30 deg PMID:30377286
- CAALFM_C307390CA: repressible, homozygous diploid, large-scale survey, under repressive conditions PMID:34764269
- CAALFM_C106480CA: null, haploid, large-scale survey, synthetic complete medium (SDC), 30 deg PMID:30377286
- CAALFM_C112760WA: null, heterozygous diploid, large-scale survey PMID:17604452
- SEC9: null, heterozygous diploid, large-scale survey PMID:17604452
- CAALFM_C112670CA: null, heterozygous diploid, large-scale survey PMID:17604452
- CAALFM_C703780CA: null, haploid, large-scale survey, synthetic complete medium (SDC), 30 deg PMID:30377286
- NCE4: null, haploid, large-scale survey, synthetic complete medium (SDC), 30 deg PMID:30377286
- CAALFM_C104720WA: null, haploid, large-scale survey, synthetic complete medium (SDC), 30 deg PMID:30377286
- SMF11: null, heterozygous diploid, large-scale survey PMID:17604452; null, homozygous diploid, classical genetics PMID:37363924; null, haploid, large-scale survey, synthetic complete medium (SDC), 30 deg PMID:30377286
- CAALFM_C702460CA: null, haploid, large-scale survey, synthetic complete medium (SDC), 30 deg PMID:30377286; null, heterozygous diploid, classical genetics PMID:16607011; null, heterozygous diploid, large-scale survey PMID:17604452; 1 more
- ISA1: null, heterozygous diploid, large-scale survey PMID:17604452
- CAALFM_C501900CA: null, haploid, large-scale survey, synthetic complete medium (SDC), 30 deg PMID:30377286
- CAALFM_CR01420WA: null, heterozygous diploid, large-scale survey PMID:17604452
- CAALFM_C102850WA: null, haploid, large-scale survey, synthetic complete medium (SDC), 30 deg PMID:30377286
- ICL1: repressible, heterozygous diploid, large-scale survey, one allele is deleted and the other is placed under repressible Tet promoter PMID:14507372; null, heterozygous diploid, classical genetics PMID:11452311; null, heterozygous diploid, large-scale survey PMID:17604452; 2 more
- CAALFM_C504470CA: null, haploid, large-scale survey, synthetic complete medium (SDC), 30 deg PMID:30377286; null, heterozygous diploid, large-scale survey PMID:17604452
- RMP1: repressible, homozygous diploid, large-scale survey, under repressive conditions PMID:34764269; null, haploid, large-scale survey, synthetic complete medium (SDC), 30 deg PMID:30377286
- SGF29: null, heterozygous diploid, large-scale survey PMID:17604452; null, haploid, large-scale survey, synthetic complete medium (SDC), 30 deg PMID:30377286
- PGA42: null, homozygous diploid, classical genetics PMID:18765290; null, haploid, large-scale survey, synthetic complete medium (SDC), 30 deg PMID:30377286
- CAALFM_C503260CA: null, homozygous diploid, systematic mutation set PMID:14663094; null, haploid, large-scale survey, synthetic complete medium (SDC), 30 deg PMID:30377286; null, homozygous diploid, systematic mutation set PMID:20543849
- MET28: repressible, homozygous diploid, large-scale survey, under repressive conditions PMID:34764269
- ZCF9: null, heterozygous diploid, large-scale survey PMID:17604452; null, haploid, large-scale survey, synthetic complete medium (SDC), 30 deg PMID:30377286
- CAALFM_CR02460WA: null, homozygous diploid, systematic mutation set PMID:20543849; null, heterozygous diploid, large-scale survey PMID:17604452; null, haploid, large-scale survey, synthetic complete medium (SDC), 30 deg PMID:30377286
- GRX3: null, heterozygous diploid, large-scale survey PMID:17604452
- ZCF7: null, haploid, large-scale survey, synthetic complete medium (SDC), 30 deg PMID:30377286; null, homozygous diploid, classical genetics PMID:22073120; repressible, homozygous diploid, large-scale survey, under repressive conditions PMID:34764269
- PDK2: null, haploid, large-scale survey, synthetic complete medium (SDC), 30 deg PMID:30377286; null, homozygous diploid, systematic mutation set PMID:20543849; null, heterozygous diploid, large-scale survey PMID:17604452
- RSC58: null, heterozygous diploid, large-scale survey PMID:17604452; repressible, homozygous diploid, large-scale survey, under repressive conditions PMID:34764269
- PDX1: null, homozygous diploid, classical genetics PMID:17254815; null, heterozygous diploid, large-scale survey PMID:17604452; null, haploid, large-scale survey, synthetic complete medium (SDC), 30 deg PMID:30377286
- CYB2: null, haploid, large-scale survey, synthetic complete medium (SDC), 30 deg PMID:30377286; null, heterozygous diploid, large-scale survey PMID:17604452
- CAALFM_C404110WA: null, haploid, large-scale survey, synthetic complete medium (SDC), 30 deg PMID:30377286
- CAALFM_C107400CA: null, haploid, large-scale survey, synthetic complete medium (SDC), 30 deg PMID:30377286; null, homozygous diploid, systematic mutation set PMID:14663094
- CAALFM_C102510WA: null, heterozygous diploid, large-scale survey PMID:17604452
- CAALFM_C202310WA: repressible, homozygous diploid, large-scale survey, under repressive conditions PMID:34764269
- TSC2: null, homozygous diploid, classical genetics PMID:19095072; null, haploid, large-scale survey, synthetic complete medium (SDC), 30 deg PMID:30377286; null, homozygous diploid, systematic mutation set PMID:14663094
- IFF8: null, homozygous diploid, systematic mutation set PMID:20543849; null, haploid, large-scale survey, synthetic complete medium (SDC), 30 deg PMID:30377286
- BPL1: null, heterozygous diploid, large-scale survey PMID:17604452
- CAALFM_C503100CA: null, haploid, large-scale survey, synthetic complete medium (SDC), 30 deg PMID:30377286
- PST3: null, homozygous diploid, systematic mutation set PMID:20543849; repressible, homozygous diploid, large-scale survey, under repressive conditions PMID:34764269; null, haploid, large-scale survey, synthetic complete medium (SDC), 30 deg PMID:30377286
- MTLA2: null, haploid, large-scale survey, synthetic complete medium (SDC), 30 deg PMID:30377286; null, homozygous diploid, classical genetics PMID:14622594
- TOP2: null, homozygous diploid, classical genetics PMID:20223895; null, heterozygous diploid, large-scale survey PMID:17604452
- ASC1 (40S ribosomal protein RACK1): null, haploid, large-scale survey, synthetic complete medium (SDC), 30 deg PMID:30377286; null, homozygous diploid, classical genetics PMID:20929924
- CAALFM_C303380WA: null, haploid, large-scale survey, synthetic complete medium (SDC), 30 deg PMID:30377286; null, homozygous diploid, systematic mutation set PMID:20543849
- SNP3: null, heterozygous diploid, large-scale survey PMID:17604452; repressible, heterozygous diploid, large-scale survey PMID:38980041
- CMI1: null, homozygous diploid, classical genetics PMID:39084229; null, haploid, large-scale survey, synthetic complete medium (SDC), 30 deg PMID:30377286
- CAALFM_C100460WA: null, haploid, large-scale survey, synthetic complete medium (SDC), 30 deg PMID:30377286
- CAALFM_C305990CA: null, haploid, large-scale survey, synthetic complete medium (SDC), 30 deg PMID:30377286
- CAALFM_CR09990WA: null, homozygous diploid, systematic mutation set PMID:20543849; null, heterozygous diploid, large-scale survey PMID:17604452; null, haploid, large-scale survey, synthetic complete medium (SDC), 30 deg PMID:30377286
- PGA49: null, haploid, large-scale survey, synthetic complete medium (SDC), 30 deg PMID:30377286; null, homozygous diploid, systematic mutation set PMID:20543849
- CAALFM_C110470WA: null, heterozygous diploid, large-scale survey PMID:17604452
- CAALFM_CR10200WA: null, haploid, large-scale survey, synthetic complete medium (SDC), 30 deg PMID:30377286; null, heterozygous diploid, large-scale survey PMID:17604452
- CAALFM_C504390CA: null, haploid, large-scale survey, synthetic complete medium (SDC), 30 deg PMID:30377286
- CAALFM_C110120CA: null, heterozygous diploid, large-scale survey PMID:17604452
- CAALFM_C306420CA: null, heterozygous diploid, large-scale survey PMID:17604452; null, haploid, large-scale survey, synthetic complete medium (SDC), 30 deg PMID:30377286
- CAALFM_C210300CA: null, homozygous diploid, classical genetics PMID:31239372; null, haploid, large-scale survey, synthetic complete medium (SDC), 30 deg PMID:30377286
- DPB4: repressible, homozygous diploid, large-scale survey, under repressive conditions PMID:34764269; null, homozygous diploid, classical genetics PMID:24450762; null, haploid, large-scale survey, synthetic complete medium (SDC), 30 deg PMID:30377286
- CAALFM_C200810CA: null, haploid, large-scale survey, synthetic complete medium (SDC), 30 deg PMID:30377286; null, heterozygous diploid, large-scale survey PMID:17604452
- CAALFM_C502620CA: null, haploid, large-scale survey, synthetic complete medium (SDC), 30 deg PMID:30377286; repressible, homozygous diploid, large-scale survey, under repressive conditions PMID:34764269
- CAALFM_C210730WA: null, haploid, large-scale survey, synthetic complete medium (SDC), 30 deg PMID:30377286
- YPT31: null, heterozygous diploid, large-scale survey PMID:17604452
- ATP16: null, heterozygous diploid, large-scale survey PMID:17604452
- CAALFM_C208400CA: null, haploid, large-scale survey, synthetic complete medium (SDC), 30 deg PMID:30377286
- ERV25: null, haploid, large-scale survey, synthetic complete medium (SDC), 30 deg PMID:30377286
- MSC7: null, haploid, large-scale survey, synthetic complete medium (SDC), 30 deg PMID:30377286; null, heterozygous diploid, large-scale survey PMID:17604452
- CAALFM_C100810WA: null, heterozygous diploid, large-scale survey PMID:17604452
- VPS2: null, heterozygous diploid, large-scale survey PMID:17604452; null, haploid, large-scale survey, synthetic complete medium (SDC), 30 deg PMID:30377286; null, homozygous diploid, classical genetics PMID:15371534
- CAALFM_CR10810CA: repressible, homozygous diploid, large-scale survey, under repressive conditions PMID:34764269; null, haploid, large-scale survey, synthetic complete medium (SDC), 30 deg PMID:30377286
- CAALFM_CR05700CA: null, heterozygous diploid, large-scale survey PMID:17604452
- ATM1 (ATP-binding cassette Fe/S cluster precursor transporter): null, heterozygous diploid, large-scale survey PMID:17604452
- RRP42: null, heterozygous diploid, large-scale survey PMID:17604452
- CAALFM_C114020WA: null, haploid, large-scale survey, synthetic complete medium (SDC), 30 deg PMID:30377286
- CAALFM_CR00840CA: null, haploid, large-scale survey, synthetic complete medium (SDC), 30 deg PMID:30377286
- CAALFM_C210130WA: null, haploid, large-scale survey, synthetic complete medium (SDC), 30 deg PMID:30377286
- CAALFM_CR01260WA: null, heterozygous diploid, large-scale survey PMID:17604452; null, haploid, large-scale survey, synthetic complete medium (SDC), 30 deg PMID:30377286
- CAALFM_CR03310CA: null, homozygous diploid, systematic mutation set PMID:15964282; null, haploid, large-scale survey, synthetic complete medium (SDC), 30 deg PMID:30377286
- COX7: null, haploid, large-scale survey, synthetic complete medium (SDC), 30 deg PMID:30377286
- CAALFM_C303530WA: null, haploid, large-scale survey, synthetic complete medium (SDC), 30 deg PMID:30377286
- LIP9: null, haploid, large-scale survey, synthetic complete medium (SDC), 30 deg PMID:30377286
- CAALFM_C205410WA: repressible, homozygous diploid, large-scale survey, under repressive conditions PMID:34764269
- CAALFM_C401230CA: null, haploid, large-scale survey, synthetic complete medium (SDC), 30 deg PMID:30377286
- CAALFM_C604280WA: null, heterozygous diploid, large-scale survey PMID:17604452; null, haploid, large-scale survey, synthetic complete medium (SDC), 30 deg PMID:30377286
- CUP2: repressible, homozygous diploid, large-scale survey, under repressive conditions PMID:34764269; null, haploid, large-scale survey, synthetic complete medium (SDC), 30 deg PMID:30377286; null, homozygous diploid, systematic mutation set PMID:20543849; 1 more
- SMP3: null, heterozygous diploid, classical genetics PMID:15470093; repressible, homozygous diploid, large-scale survey, under repressive conditions PMID:34764269; null, heterozygous diploid, large-scale survey PMID:17604452
